microRNA set: Satb2
Species: Mus musculus
Database: miEAA, TransmiR Transcription factors precursor

microRNAs (4):
mmu-mir-6236 mmu-mir-6399 mmu-mir-101c mmu-mir-6948
